SBDS (Homo sapiens): relations recorded in curated interaction databases

SBDS interacts with AARS1 (BioGRID) [PMID 26344197]; AARSD1 (BioGRID) [PMID 26344197]; AATK (IntAct/BioGRID) [PMID 35384245]; ACAA1 (BioGRID) [PMID 22939629]; ACD (IntAct/BioGRID) [PMID 21044950]; ACE2 (BioGRID) [PMID 36057605]; ACOT13 (BioGRID) [PMID 22939629]; AGPAT1 (BioGRID) [PMID 33961781]; AHR (BioGRID) [PMID 33961781]; ATG16L1 (BioGRID) [PMID 30196744]; ATP6V0A1 (BioGRID) [PMID 33961781]; AXL (IntAct/BioGRID) [PMID 35384245]; BBS1 (BioGRID) [PMID 33961781]; BRCA1 (BioGRID) [PMID 34591612]; BRD4 (BioGRID) [PMID 32416067]; CAMK2G (BioGRID) [PMID 26344197]; CARS1 (BioGRID) [PMID 26344197]; CAV3 (IntAct/BioGRID) [PMID 28514442, 33961781]; CD8B (BioGRID) [PMID 33961781]; CFTR (IntAct) [PMID 36012204]; CHAMP1 (BioGRID) [PMID 22939629]; CLIC2 (BioGRID) [PMID 33961781]; CLN3 (BioGRID) [PMID 20015955]; COPS5 (BioGRID) [PMID 31950832]; CUL3 (BioGRID) [PMID 26344197].
SBDS interacts with CYP1A1 (IntAct/BioGRID) [PMID 26186194, 28514442, 33961781]; DDX17 (BioGRID) [PMID 26344197]; DDX21 (BioGRID) [PMID 19602484]; DDX5 (BioGRID) [PMID 26344197]; DHX9 (BioGRID) [PMID 19602484]; DKK2 (BioGRID) [PMID 33961781]; EFL1 (IntAct/BioGRID) [PMID 26344197, 30545121]; EGLN3 (BioGRID) [PMID 33961781]; EIF3A (BioGRID) [PMID 35271311]; EIF3M (BioGRID) [PMID 35271311]; EZH2 (BioGRID) [PMID 36517590]; FCER1A (BioGRID) [PMID 33961781]; FCGRT (BioGRID) [PMID 33961781]; FERMT1 (BioGRID) [PMID 26344197]; FGB (IntAct/BioGRID) [PMID 28514442, 33961781]; FGFR1OP2 (BioGRID) [PMID 33961781]; FGFR3 (IntAct/BioGRID) [PMID 35384245]; FLT3 (IntAct/BioGRID) [PMID 35384245]; FNBP1L (BioGRID) [PMID 35271311]; GORASP2 (BioGRID) [PMID 26344197]; GOT1 (BioGRID) [PMID 22863883]; GSX1 (BioGRID) [PMID 33961781]; GTF2E2 (IntAct/BioGRID) [PMID 28514442, 33961781]; H1-2 (BioGRID) [PMID 19602484]; H1-4 (BioGRID) [PMID 19602484].
SBDS interacts with HLA-B (IntAct) [PMID 17353931]; HNRNPA2B1 (BioGRID) [PMID 35271311]; HNRNPM (BioGRID) [PMID 19602484]; HNRNPU (BioGRID) [PMID 19602484]; HOXC5 (BioGRID) [PMID 33961781]; IDH1 (BioGRID) [PMID 22863883]; IDH3G (BioGRID) [PMID 22939629]; IGF2BP1 (BioGRID) [PMID 19602484]; IGFBP4 (BioGRID) [PMID 33961781]; IKBKE (IntAct) [PMID 17353931]; INS (BioGRID) [PMID 32457219]; INTU (IntAct/BioGRID) [PMID 28514442]; JUNB (BioGRID) [PMID 33961781]; KLHL6 (IntAct/BioGRID) [PMID 26871637]; KTN1 (BioGRID) [PMID 35271311]; LMNA (BioGRID) [PMID 24623722]; LMTK3 (IntAct/BioGRID) [PMID 35384245]; LRRK2 (IntAct) [PMID 31046837]; LTK (IntAct/BioGRID) [PMID 35384245]; LUC7L2 (BioGRID) [PMID 33961781]; MAGEA6 (IntAct) [PMID 17353931]; MAP1LC3A (BioGRID) [PMID 33961781]; MAPT (IntAct) [PMID 35063084]; MED17 (BioGRID) [PMID 33961781]; MILR1 (BioGRID) [PMID 33961781].
SBDS interacts with MND1 (BioGRID) [PMID 33961781]; MPLKIP (BioGRID) [PMID 22939629]; MRPL53 (BioGRID) [PMID 22939629]; MTCL1 (BioGRID) [PMID 35271311]; MYBBP1A (BioGRID) [PMID 19602484]; MYC (BioGRID) [PMID 29467282]; NAP1L2 (BioGRID) [PMID 33961781]; NAT1 (BioGRID) [PMID 33961781]; NCL (BioGRID) [PMID 19602484]; NDUFA2 (BioGRID) [PMID 22939629]; NDUFA7 (BioGRID) [PMID 22939629]; NIPA2 (BioGRID) [PMID 33961781]; NOTCH2NLA (BioGRID) [PMID 33961781]; NPM1 (BioGRID) [PMID 19602484]; NTNG1 (BioGRID) [PMID 33961781]; NUP50 (BioGRID) [PMID 26344197]; PAFAH1B1 (BioGRID) [PMID 26344197]; PAK4 (IntAct) [PMID 29100370]; PHKA2 (BioGRID) [PMID 33961781]; PKLR (BioGRID) [PMID 33961781]; PLEC (IntAct/BioGRID) [PMID 30021884]; PLEKHA4 (BioGRID) [PMID 31091453]; PLPBP (BioGRID) [PMID 26344197]; PNKP (BioGRID) [PMID 26344197]; PNP (BioGRID) [PMID 22863883].
SBDS interacts with POT1 (IntAct/BioGRID) [PMID 21044950]; PPCS (BioGRID) [PMID 35831314]; PPM1G (BioGRID) [PMID 35271311]; PRKDC (BioGRID) [PMID 19602484]; PRPS1 (BioGRID) [PMID 26344197]; PRPS2 (BioGRID) [PMID 26344197]; PRSS2 (BioGRID) [PMID 33961781]; PTGES2 (BioGRID) [PMID 33961781]; PTGES3L-AARSD1 (BioGRID) [PMID 26344197]; PTPN11 (IntAct) [PMID 35384245]; RARA (BioGRID) [PMID 19602484]; RASL11A (BioGRID) [PMID 33961781]; RBMS1 (BioGRID) [PMID 22939629]; REPS1 (BioGRID) [PMID 35271311]; RNF2 (BioGRID) [PMID 35158210]; RPA1 (BioGRID) [PMID 19602484]; RPL11 (BioGRID) [PMID 35271311]; RPL12 (BioGRID) [PMID 19602484]; RPL13 (BioGRID) [PMID 19602484]; RPL14 (BioGRID) [PMID 19602484]; RPL18 (BioGRID) [PMID 19602484]; RPL3 (BioGRID) [PMID 19602484]; RPL35A (BioGRID) [PMID 33961781]; RPL4 (BioGRID) [PMID 19602484]; RPL5 (BioGRID) [PMID 19602484].
SBDS interacts with RPL6 (BioGRID) [PMID 19602484]; RPL7 (BioGRID) [PMID 19602484]; RPL7A (BioGRID) [PMID 19602484]; RPL8 (BioGRID) [PMID 19602484]; RPLP0 (BioGRID) [PMID 19602484]; RPN2 (BioGRID) [PMID 36168628]; RPS3 (BioGRID) [PMID 19602484]; RPUSD2 (BioGRID) [PMID 26344197]; SARNP (BioGRID) [PMID 22939629]; SARS2 (BioGRID) [PMID 26344197]; SCO2 (BioGRID) [PMID 22939629]; SCRT2 (BioGRID) [PMID 33961781]; SERBP1 (BioGRID) [PMID 33961781]; SF1 (BioGRID) [PMID 22939629]; SLIRP (BioGRID) [PMID 22939629]; SMAD4 (BioGRID) [PMID 33961781]; SNRNP27 (IntAct/BioGRID) [PMID 28514442, 33961781]; SNX3 (BioGRID) [PMID 22939629]; SPR (BioGRID) [PMID 22939629]; SPRTN (BioGRID) [PMID 33961781]; SPTBN5 (IntAct/BioGRID) [PMID 30021884]; SRPRB (BioGRID) [PMID 22939629]; SRRM2 (BioGRID) [PMID 22939629]; SRRT (BioGRID) [PMID 33961781]; STAU1 (BioGRID) [PMID 36232890].
SBDS interacts with STOM (BioGRID) [PMID 22939629]; STX7 (BioGRID) [PMID 22939629]; TERF1 (IntAct/BioGRID) [PMID 21044950]; TERF2IP (IntAct/BioGRID) [PMID 21044950]; TIAL1 (BioGRID) [PMID 22939629]; TIMM44 (BioGRID) [PMID 22939629]; TMEM51 (BioGRID) [PMID 33961781]; TNIP2 (BioGRID) [PMID 27609421]; TOMM40 (BioGRID) [PMID 22939629]; TP53 (BioGRID) [PMID 32198344]; TRIM67 (BioGRID) [PMID 36215168]; TYMS (BioGRID) [PMID 22863883]; UBE2O (BioGRID) [PMID 36273042]; UBE4B (BioGRID) [PMID 22939629]; UNC45A (BioGRID) [PMID 33961781]; VDAC3 (BioGRID) [PMID 22939629]; XRCC5 (BioGRID) [PMID 19602484]; ZBTB2 (BioGRID) [PMID 33961781]; ZIM2 (BioGRID) [PMID 33961781]; ZRANB1 (BioGRID) [PMID 35944360].